Gene list: Cercopithecine betaherpesvirus 5 tegument protein UL35 (gene: UL35)
Species: Homo sapiens
Database: Enrichr library Virus-Host PPI P-HIPSTer 2020
Set type: human proteins that interact, or are predicted to interact, with a virus or viral protein
Resource: http://phipster.org/

Genes (18):
APP ATM BAG3 BRCA1 EP300 ESR1 GRB2 HSPA4 SFN SRC STAT1 STAT3 YWHAB YWHAE YWHAG YWHAH YWHAQ YWHAZ
